Organism: Homo sapiens
Source: Harmonizome dataset HPO Gene-Disease Associations
Set type: phenotype
Association: gene-phenotype associations by mapping disease genes to disease phenotypes
Measurement: association by data aggregation

Genes (19):
CRB1, PCARE, PRCD, TTC8, RP1, CNGB1, FLVCR1, IMPDH1, CLRN1, FAM161A, ZNF513, EYS, ABCA4, RP9, MFRP, USH2A, SNRNP200, RHO, FSCN2

Set: bony spicule pigmentary retinopathy
A term for the pigmented cells within the retina in retinitis pigmentosa because of their resemblance to the nucleated cells within the lacuna of bone. (Human Phenotype Ontology, HP_0007737)
Link: http://compbio.charite.de/hpoweb/showterm?id=HP:0007737
